Organism: Homo sapiens
Source: DrugCentral

Targets (4):
- RBBP9 (RB binding protein 9, serine hydrolase): pIC50 5.11; enzyme
- ADRA1D (adrenoceptor alpha 1D): pKi 5.578; gpcr
- ADRA2C (adrenoceptor alpha 2C): pKi 7.585; gpcr
- ADRA2A (adrenoceptor alpha 2A): pKi 7.854; gpcr

Compound: emetine
